Kinase: MARK3 (microtubule affinity regulating kinase 3)
Species: Homo sapiens
Database: KEA3, mentha library
Content: binding partners from mentha

Interacting proteins (66):
ALYREF ANKRD7 ASB13 ATP6V0C CAPZA1 CAPZB CASQ2 CDC25C CDH1 CDH19 CEP192 CERT1 CHGB CNBP CPSF3 CPSF4 CTBP2 DLG5 FANCF FOS HDAC4 HDAC5 HDAC7 HNRNPDL IKBKB
KSR1 LAMP1 MANSC1 MAP2 MAPT MARK2 MARK3 MEX3C MITF MTCL1 NOL11 NRROS NTRK1 NUAK2 PCDHGB4 PIM1 PKP2 PMPCB PNPLA2 PPM1B PPP2CB PRKAA1 PRKCQ RASGRF1 SAAL1
SFN TADA2A TCEA2 TERF2 TMCC2 TMEM17 TTR UBA52 USP21 VPS11 YWHAB YWHAE YWHAG YWHAH YWHAQ YWHAZ
